# Ischemia

Organism: Homo sapiens
Source: miEAA, HMDD precursor

microRNAs (16):
- hsa-let-7f-5p
- hsa-mir-126
- hsa-mir-155
- hsa-mir-15a
- hsa-mir-181a-2
- hsa-mir-206
- hsa-mir-21
- hsa-mir-210
- hsa-mir-23a
- hsa-mir-29b-1
- hsa-mir-29b-2
- hsa-mir-30b
- hsa-mir-320a
- hsa-mir-483
- hsa-mir-494
- hsa-mir-592
